VIP (Homo sapiens): relations recorded in curated interaction databases

VIP interacts with ACTBL2 (IntAct/BioGRID) [PMID 28514442, 33961781]; CTNNA3 (IntAct/BioGRID) [PMID 32296183]; DPP4 (IntAct) [PMID 21314817]; FAP (IntAct) [PMID 21314817]; KLHL13 (BioGRID) [PMID 33961781]; KLHL9 (BioGRID) [PMID 33961781]; LRP2 (IntAct/BioGRID) [PMID 28514442, 33961781]; MEOX2 (IntAct/BioGRID/HPRD) [PMID 16189514]; MEP1A (BioGRID) [PMID 11278902]; MGST1 (IntAct/BioGRID) [PMID 32296183]; MME (HPRD) [PMID 9313778]; NMU (BioGRID) [PMID 33961781]; PPP2R2D (IntAct/BioGRID) [PMID 28514442, 33961781]; PRICKLE1 (HPRD) [PMID 15009665]; PXDN (IntAct/BioGRID) [PMID 28514442, 33961781]; SGTA (IntAct/BioGRID) [PMID 25416956]; UBQLN2 (IntAct/BioGRID) [PMID 32296183]; UBQLN4 (IntAct/BioGRID/HPRD) [PMID 16713569]; UBR3 (BioGRID) [PMID 33961781]; VGF (BioGRID) [PMID 33961781]; VIPR1 (HPRD) [PMID 15247290]; VIPR2 (HPRD) [PMID 8146174].